# WAY-333237

Organism: Homo sapiens
Source: Probes & Drugs

Targets (5):
- ALDH1A1 (aldehyde dehydrogenase 1 family member A1): biochemical pActivity 4.4
- KDM4E (lysine demethylase 4E): biochemical pActivity 4.5
- PKM (pyruvate kinase M1/2): biochemical pActivity 4.75
- HPGD (15-hydroxyprostaglandin dehydrogenase): biochemical pActivity 4.65
- AMPC: biochemical pActivity 4.3
